Organism: Rattus norvegicus
Source: Alliance of Genome Resources disease annotations
Evidence codes: IAGP association of genotype and phenotype; IEA electronic annotation; IMP mutant phenotype

Associated genes (62):
- Abo (ABO, alpha 1-3-N-acetylgalactosaminyltransferase and alpha 1-3-galactosyltransferase): implicated via orthology, IEA based on ABO (Hsa)
- Abo2 (histo-blood group ABO system transferase 2): implicated via orthology, IEA based on ABO (Hsa)
- Abo3 (histo-blood group ABO system transferase 3): implicated via orthology, IEA based on ABO (Hsa)
- Ace (angiotensin I converting enzyme): implicated via orthology, IEA based on ACE (Hsa)
- Acsl6 (acyl-CoA synthetase long-chain family member 6): implicated via orthology, IEA based on ACSL6 (Hsa)
- Akr1c1 (aldo-keto reductase family 1, member C1): implicated via orthology, IEA based on AKR1C3 (Hsa)
- Akr1c12l1 (aldo-keto reductase family 1, member C12-like 1): implicated via orthology, IEA based on AKR1C3 (Hsa)
- Akr1c13 (aldo-keto reductase family 1, member C13): implicated via orthology, IEA based on AKR1C3 (Hsa)
- Akr1c14 (aldo-keto reductase family 1, member C14): implicated via orthology, IEA based on AKR1C3 (Hsa)
- Akr1c19 (aldo-keto reductase family 1, member C19): implicated via orthology, IEA based on AKR1C3 (Hsa)
- Akr1c3 (aldo-keto reductase family 1, member C3): implicated via orthology, IEA based on AKR1C3 (Hsa)
- Akr1c3l1 (aldo-keto reductase family 1 member C3-like 1): implicated via orthology, IEA based on AKR1C3 (Hsa)
- Alb (albumin): marker via orthology, IEA based on ALB (Hsa)
- Ash1l (ASH1 like histone lysine methyltransferase): implicated via orthology, IEA based on lin-59 (Cel)
- Atm (ATM serine/threonine kinase): implicated, IMP PMID:28007901; IMP (Atm<em1Kyo>) PMID:28007901
- Bcr (BCR activator of RhoGEF and GTPase): implicated via orthology, IEA based on BCR (Hsa)
- Cd28 (Cd28 molecule): marker via orthology, IEA based on CD28 (Hsa)
- Cdkn2a (cyclin-dependent kinase inhibitor 2A): implicated via orthology, IEA based on CDKN2A (Hsa)
- Cdkn2b (cyclin-dependent kinase inhibitor 2B): implicated via orthology, IEA based on CDKN2A (Hsa)
- Daxx (death-domain associated protein): marker via orthology, IEA based on DAXX (Hsa)
- Dot1l (DOT1 like histone lysine methyltransferase): implicated via orthology, IEA based on DOT1 (Sce)
- Etv6 (ETS variant transcription factor 6): implicated via orthology, IEA based on ETV6 (Hsa)
- Fadd (Fas associated via death domain): implicated via orthology, IEA based on FADD (Hsa)
- Fgfr1 (Fibroblast growth factor receptor 1): implicated via orthology, IEA based on FGFR1 (Hsa)
- Gfi1 (growth factor independent 1 transcriptional repressor): marker via orthology, IEA based on GFI1 (Hsa)
- Gpx1 (glutathione peroxidase 1): implicated via orthology, IEA based on GPX1 (Hsa)
- Gstt1 (glutathione S-transferase theta 1): implicated via orthology, IEA based on GSTT1 (Hsa)
- Hoxa6 (homeobox A6): implicated via orthology, IEA based on abd-A (Dme)
- Hoxb4 (homeo box B4): implicated via orthology, IEA based on Dfd (Dme)
- Hoxd4 (homeo box D4): implicated via orthology, IEA based on Dfd (Dme)
- Hras (HRas proto-oncogene, GTPase): implicated via orthology, IEA based on Ras85D (Dme)
- Hrasl1 (HRas proto-oncogene, GTPase like 1): implicated via orthology, IEA based on Ras85D (Dme)
- Irf4 (interferon regulatory factor 4): marker via orthology, IEA based on IRF4 (Hsa)
- Jak2 (Janus kinase 2): implicated via orthology, IEA based on JAK2 (Hsa)
- Kras (KRAS proto-oncogene, GTPase): implicated via orthology, IEA based on Ras85D (Dme)
- Llgl1 (LLGL scribble cell polarity complex component 1): implicated via orthology, IEA based on l(2)gl (Dme)
- Llgl2 (LLGL scribble cell polarity complex component 2): implicated via orthology, IEA based on l(2)gl (Dme)
- Meis1 (Meis homeobox 1): implicated via orthology, IEA based on CUP9 (Sce), unc-62 (Cel)
- Meis2 (Meis homeobox 2): implicated via orthology, IEA based on CUP9 (Sce), unc-62 (Cel)
- Meis3 (Meis homeobox 3): implicated via orthology, IEA based on CUP9 (Sce), unc-62 (Cel)
- Nat1 (N-acetyltransferase 1): implicated via orthology, IEA based on NAT2 (Hsa)
- Nat2 (N-acetyltransferase 2): implicated via orthology, IEA based on NAT2 (Hsa)
- Nat3 (N-acetyltransferase 3): implicated via orthology, IEA based on NAT2 (Hsa)
- Nqo1 (NAD(P)H quinone dehydrogenase 1): implicated via orthology, IEA based on NQO1 (Hsa)
- Nras (NRAS proto-oncogene, GTPase): implicated via orthology, IEA based on Ras85D (Dme) | implicated, IAGP PMID:9142215
- Pdgfra (platelet derived growth factor receptor alpha): implicated via orthology, IEA based on PDGFRA (Hsa)
- Ptpn11 (protein tyrosine phosphatase, non-receptor type 11): implicated via orthology, IEA based on csw (Dme)
- Ptpn6 (protein tyrosine phosphatase, non-receptor type 6): implicated via orthology, IEA based on csw (Dme)
- Scrib (scribble planar cell polarity protein): implicated via orthology, IEA based on scrib (Dme)
- Stat5b (signal transducer and activator of transcription 5B): implicated via orthology, IEA based on STAT5B (Hsa)
- Tfpi (tissue factor pathway inhibitor): marker via orthology, IEA based on TFPI (Hsa)
- Tgif1 (TGFB-induced factor homeobox 1): implicated via orthology, IEA based on CUP9 (Sce)
- Tgif2 (TGFB-induced factor homeobox 2): implicated via orthology, IEA based on CUP9 (Sce)
- Tp53 (tumor protein p53): marker via orthology, IEA based on TP53 (Hsa)
- Tuba1a (tubulin, alpha 1A): implicated via orthology, IEA based on TUB3 (Sce)
- Tuba1a-ps1 (tubulin, alpha 1A, pseudogene 1): implicated via orthology, IEA based on TUB3 (Sce)
- Tuba1b (tubulin, alpha 1B): implicated via orthology, IEA based on TUB3 (Sce)
- Tuba1c (tubulin, alpha 1C): implicated via orthology, IEA based on TUB3 (Sce)
- Tuba3a (tubulin, alpha 3A): implicated via orthology, IEA based on TUB3 (Sce)
- Tuba3b (tubulin, alpha 3B): implicated via orthology, IEA based on TUB3 (Sce)
- Tuba4a (tubulin, alpha 4A): implicated via orthology, IEA based on TUB3 (Sce)
- Tubal3 (tubulin, alpha-like 3): implicated via orthology, IEA based on TUB3 (Sce)

Further genes annotated to more specific terms (294):
Abcb1a, Abcb1b, Abcc2, Abcc3, Abcg2, Abcg3, Abcg3l2, Abcg3l4, Abl1, Agt, Aicda, Ak3, Akap12, Akt1, Anapc2, Apoe, Arhgap26, Arid4a, Asxl1, Bax, Bax-ps2, Bcl11a, Bcl2, Bcl2l1, Bcl2l10,
Bmi1, Brd2, Brd7, Btg1, Btk, Calr, Camlg, Card11, Casp6, Cast, Cbfb, Cbl, Cbx7, Ccdc50, Ccl12, Ccl2, Ccna1, Ccnd1, Ccr2, Cd163, Cd274, Cd36, Cd40, Cd40lg, Cd46,
Cd46l1, Cd68, Cd79b, Cd80, Cd86, Cdh1, Cdkn1b, Cebpa, Cfb, Cfhr1, Cflar, Chi3l1, Chic2, Chordc1, Cntn2, Crebbp, Crkl, Csf2, Csf3, Csf3r, Cspg4, Ctcf, Ctla4, Cxcr4, Cyba,
Cyp1a1, Cyp2b1, Cyp2b12, Cyp2b14, Cyp2b15, Cyp2b2, Cyp2b21, Cyp2b3, Cyp2d2, Cyp2d3, Cyp2d4, Cyp2d5, Cyp3a2, Cyp3a23-3a1, Cyp3a9, Dbp, Dhfr, Dkc1, Dlec1, Dnmt1, Dnmt3a, Dnmt3b, Dntt, Dpyd, E2f1,
Elane, Eng, Ephx1, Epor, Erbb3, Ercc1, Ercc2, Erg, Ezh2, F13a1, F3, Fanca, Fancc, Fas, Faslg, Fcgr2a, Fcgr2al1, Fcgr2b, Fcgr3a, Fermt2, Fermt3, Fga, Fgfr3, Flt3, Foxp3,
Gab2, Gata1, Gata2, Gfi1b, Gh1, Gmps, Gnas, Gnb1, Gpi, Gsr, Gstm1, Gstm2, Gstp1, H1f2, Hdac1, Hdac1l, Hdac2, Hdac4, Hes1, Hfe, Hk1, Hlf, Hmga1, Hmga2, Hmox1,
Hoxa9, Icam1, Idh1, Idh2, Ier2, Ifng, Igfbp3, Ikzf1, Il10, Il1a, Il1b, Il1rn, Il5, Il6, Irf8, Itgav, Itgb3, Itpa, Jak1, Jak3, Kat6a, Kdm2b, Kdm3b, Kdm6a, Kit,
Klf1, Kmt2a, Kmt2e, Lmo2, LOC103691092, Lpp, Lyl1, Mdm2, Mefv, Mir150, Mir155, Mir21, Mllt10, Mn1, Mpl, Mrtfa, Ms4a1, Mthfr, Mtr, Mtrr, Myb, Mybl2, Myc, Nbn, Ncam1,
Ncoa2, Ncstn, Nf1, Nos3, Notch1, Notch3, Npm1, Nsd1, Nsd3, Nup214, Nup98, Pax5, Pecam1, Phf6, Picalm, Plat, Plcb1, Pml, Pon1, Pramef12, Pramex1, Prpf8, Pten, Ptpn22, Rara,
Ror1, Rpl10, Rpl10-ps14, Rpl10l, Rpl11, Rpl5, Rps15, Rps15-ps2, RT1-B, RT1-Ba, RT1-Bb, Runx1, Sall4, Samhd1, Senp7, Sf3b1, Sh2b3, Sh3gl1, Sipa1, Smad4, Snca, Sncb, Snrpe, Snrpel1, Snrpepl2,
Socs1, Sod2, Spi1, Srsf1, Srsf2, Srsf4, Stat3, Stat5a, Tal1, Tal2, Tcl1a, Tcn2, Tef, Tert, Tes, Tesl, Tesl1, Tesl2, Tet2, Tfpi2, Tfr2, Tgfb1, Thbd, Tlx1, Tm9sf2,
Tnf, Tnfrsf10b, Tnfsf13, Tnfsf9, Top2a, Top2b, Tpmt, Tsr1, Ttc12, Tyms, Ugt1a1, Usp15, Vegfa, Xrcc1, Zbtb16, Zeb2, Zfp91, Zrsr2, Zrsr2-ps1

Disease: leukemia
A cancer that affects the blood or bone marrow characterized by an abnormal proliferation of blood cells.
Identifier: DOID:1240
Synonyms: leucocythaemia; leucocythaemias; leucocythemia; leucocythemias; leukemias
Parent terms: is a hematologic cancer; is a Neoplasms by Histologic Type
Child terms with annotated genes: chronic leukemia (6); lymphoid leukemia (211); childhood leukemia (6); myeloid leukemia (221); polycythemia vera (9)
